chromatin binding
Xenopus laevis, Gene Ontology annotations

Binding to chromatin, the network of fibers of DNA, protein, and sometimes RNA, that make up the chromosomes of the eukaryotic nucleus during interphase.

Identifier: GO:0003682
Parent terms: is a binding
Child terms with annotated genes: chromatin DNA binding (15); nucleosome binding (14); promoter-specific chromatin binding (20)
Aspect: molecular function
Evidence codes: IC inferred by curator; IDA direct assay; IEA electronic annotation; IMP mutant phenotype; ISS sequence or structural similarity

Genes annotated directly (26):
- orc2.S (origin recognition complex subunit 2 S homeolog): enables, IDA PMID:11125146
- mcm3.L (minichromosome maintenance complex component 3 L homeolog): contributes to, IDA PMID:16369567; IDA PMID:9214647
- klhdc3.L (kelch domain containing 3 L homeolog): enables, IEA; ISS
- rnf168.L (ring finger protein 168, E3 ubiquitin protein ligase L homeolog): enables, ISS; IEA
- rnf8.L (ring finger protein 8, E3 ubiquitin protein ligase L homeolog): enables, ISS; IEA
- gins4.L (GINS complex subunit 4 (Sld5 homolog) L homeolog): enables, IDA PMID:12730133
- cdc45.L (cell division cycle 45 L homeolog): enables, IDA PMID:12730133
- mcm7.L (minichromosome maintenance complex component 7 L homeolog): contributes to, IDA PMID:9214647
- mcm5.S (minichromosome maintenance complex component 5 S homeolog): contributes to, ISS
- mcm6.L (minichromosome maintenance complex component 6 L homeolog): contributes to, IC PMID:9512418
- gins1.S (GINS complex subunit 1 (Psf1 homolog) S homeolog): enables, IDA PMID:12730133
- gmnc.S (geminin coiled-coil domain containing S homeolog): enables, IDA PMID:20383140
- zmcm3.L (Putative ortholog of dNA replication licensing factor MCM3 (DNA polymerase alpha holoenzyme-associated protein P1) (RLF beta subunit) (P102 protein) (P1-MCM3), 1 of 1 L homeolog): contributes to, IC PMID:9512418
- mcm5.L (minichromosome maintenance complex component 5 L homeolog): contributes to, IDA PMID:16369567; IDA PMID:9214647
- mcm6.S (minichromosome maintenance complex component 6 S homeolog): contributes to, IC PMID:9512418
- mcmbp.L (minichromosome maintenance complex binding protein L homeolog): enables, ISS (happens during mitotic S phase)
- topbp1.L (DNA topoisomerase II binding protein 1 L homeolog): enables, IDA PMID:12438414; IDA PMID:12743046; IDA PMID:14525986; IMP PMID:15960976; 3 more
- mcm4.S (minichromosome maintenance complex component 4 S homeolog): contributes to, IDA PMID:9214647 | enables, IDA PMID:11125146; IEA
- gins3.L (GINS complex subunit 3 (Psf3 homolog) L homeolog): enables, IC PMID:12730133
- recql4.L (RecQ helicase-like 4 L homeolog): enables, IDA PMID:15960976
- mcm7.S (minichromosome maintenance complex component 7 S homeolog): contributes to, IDA PMID:16369567; IDA PMID:9214647
- foxo1.L (forkhead box O1 L homeolog): enables, ISS PMID:22510882
- mcm4.L (minichromosome maintenance complex component 4 L homeolog): contributes to, IDA PMID:16369567 | enables, IDA PMID:11125146; IEA
- rnf8.S (ring finger protein 8, E3 ubiquitin protein ligase S homeolog): enables, ISS; IEA
- mcm6.2.L (minichromosome maintenance complex component 6 gene 2 L homeolog): contributes to, IDA PMID:16369567; IDA PMID:9214647
- mcm2.L (minichromosome maintenance complex component 2 L homeolog): contributes to, IDA PMID:16369567; IDA PMID:9214647

Genes annotated directly: enables, ISS (26):
kmt5b.S, ssbp1.L, pola1.S, ssbp1.S, ube2t.S, fmr1.L, pclaf.S, foxn4.S, cenps.L, hdac3.S, ddx1.L, tpr.S, tdrd3.L, pwwp2a.S, pbx2.L, ikzf5.L, gli1.S, kmt5c.L, kmt5b.L, pelp1.L, fmr1.S, lrwd1.L, rbmx.S, bap1.L, rag2.S,
polg.L

Genes annotated directly: enables, IEA (23):
mta1.S, rere.S, nkap.S, dnmt1.L, hnrnpu.L, cramp1.S, dnmt1.S, kat5.L, bahd1.L, orc1.L, rnf168.S, mta1.L, hnrnpu.S, glyr1.L, dppa2.L, mta2.S, glyr1.S, mta2.L, kdm1a.L, bcl6.S, kdm8.L, bcl6.L, bahcc1.S

Further genes annotated to more specific terms (42):
- bmi1.L (BMI1 proto-oncogene, polycomb ring finger L homeolog)
- bmi1.S (BMI1 proto-oncogene, polycomb ring finger S homeolog)
- cdt1.L (chromatin licensing and DNA replication factor 1 L homeolog)
- dhx9.L (DEAH-box helicase 9 L homeolog)
- egr1.L (early growth response 1 L homeolog)
- egr1.S (early growth response 1 S homeolog)
- ezh2.L (enhancer of zeste 2 polycomb repressive complex 2 subunit L homeolog)
- ezh2.S (enhancer of zeste 2 polycomb repressive complex 2 subunit S homeolog)
- foxc2.L (forkhead box C2 L homeolog)
- foxc2.S (forkhead box C2 S homeolog)
- foxo3.L (forkhead box O3 L homeolog)
- gtf2b.L (general transcription factor 2B L homeolog)
- gtf2b.S (general transcription factor 2B S homeolog)
- gtf2f1.L (general transcription factor IIF subunit 1 L homeolog)
- hmgn1.L (high mobility group nucleosome binding domain 1 L homeolog)
- hmgn1.S (high mobility group nucleosome binding domain 1 S homeolog)
- hmgn2.L (high mobility group nucleosomal binding domain 2 L homeolog)
- hmgn2.S (high mobility group nucleosomal binding domain 2 S homeolog)
- hmgn3.L (high mobility group nucleosomal binding domain 3 L homeolog)
- hmgn3.S (high mobility group nucleosomal binding domain 3 S homeolog)
- insm1.L (insulinoma associated 1 L homeolog)
- macroh2a1.L (macroH2A.1 histoneL homeolog)
- macroh2a2.L (macroH2A.2 histone L homeolog)
- macroh2a2.S (macroH2A.2 histone S homeolog)
- mllt10.L (MLLT10, histone lysine methyltransferase DOT1L cofactor L homeolog)
- mllt10.S (MLLT10, histone lysine methyltransferase DOT1L cofactor S homeolog)
- mllt6.L (MLLT6, PHD finger containing L homeolog)
- myod1.L (myogenic differentiation 1 L homeolog)
- myod1.S (myogenic differentiation 1 S homeolog)
- parp1.L (poly(ADP-ribose) polymerase 1 L homeolog)
- rbl1.L (retinoblastoma-like 1 L homeolog)
- rbl1.S (retinoblastoma-like 1 S homeolog)
- sap30l.L (SAP30-like L homeolog)
- sap30l.S (SAP30-like S homeolog)
- setdb1.L (SET domain bifurcated 1 L homeolog)
- setdb1.S (SET domain bifurcated 1 S homeolog)
- smarca5.L (SNF2 related chromatin remodeling ATPase 5 L homeolog)
- smarca5.S (SNF2 related chromatin remodeling ATPase 5 S homeolog)
- tp53.L (tumor protein p53 L homeolog)
- zic2.L (Zic family member 2 L homeolog)
- zic2.S (Zic family member 2 S homeolog)
- znf750.L (zinc finger protein 750 L homeolog)
